Transcription factor: ZNF287 (zinc finger protein 287)
Species: Homo sapiens
Database: ChEA3 tissue library, ovary
Content: genes co-expressed with the factor in samples of this tissue

Co-expressed genes (300):
CENPIP1, KIF4B, QRSL1P3, PRPF39, TAS2R43, MFAP1, GJD2, CCDC170, H2BW2, MACO1, GRAMD4P7, TMEM169, SPATA7, ANGEL2, MNS1, RP11-700P18.1, RP11-562A8.1, AGGF1P2, L3MBTL3, FSCB, MTMR11, GMPS, AC009060.2, FOXR2, VPS33A,
RP11-175P13.3, NDUFA5P11, LMCD1, PALM2AKAP2, RP11-561O4.1, OR51G2, AGBL2, PGBD3, EIF4A1P9, ZCCHC18, KCNMB3P1, NPAP1P2, KYAT3, RP11-144L1.8, ARHGAP6, CFL1P2, RPSAP16, ZNF676, KRT24, RP11-635O16.1, AC074141.1, CDC73, RP11-742D12.1, LL0XNC01-116E7.1, ZNF174,
FSAF1, LMX1A, VN1R1, IGBP1P3, DSTNP4, RPS3AP33, MID2, TRIM7, MSS51, AC005255.6, COLQ, TNPO1P3, RPS2P52, ACE3P, NOC2LP2, DYNAP, MRPL48P1, CELF5, AC112198.1, UTY, RAC1P6, RP11-261C10.8, UBE2D1, PIP5K1B, OR10AB1P,
CTD-2057J6.2, CNOT7P2, KRT8P13, CALHM5, DUX4L51, ZNF711, ALOX12P1, RP11-206P5.1, DYNC2LI1, RPL23AP93, NUP88, RP11-354K4.1, CTB-167G5.6, KIR2DL1, ITK, AC009274.6, NAT8B, ENO1P3, RP4-775C13.1, RP11-578O24.2, LRRC37B, COL6A4P2, DEFA10P, RP11-96L14.7, RP5-828K20.1,
RHOT1P1, PLD1, CDK16, RP11-19G24.1, NPM1P29, POMZP3, KRT18P57, ENO1P2, RP11-611L7.2, SUGT1P2, GAPDHP75, FRMPD1, ULK2, ST13P19, RP11-277I20.3, PHKB, LILRB5, CSNK1A1, WDR19, MSNP1, IGBP1P5, KRT18P43, UNC79, KDSR, RBM22P1,
CWH43, RBM4B, PADI6, NYX, RP11-3L10.3, TPT1P8, ZNF85, OR7E101P, PRB3, RPF2P1, FNBP4, MYOCD, RP11-289I10.2, MLIP, SLC6A3, NDUFB9P1, PRAMEF2, ZNF365, TBC1D19, DRC11, IPO7P2, RPS3AP43, AC073465.1, GSTM2, BCO2,
CKAP2L, HMGB3P10, RP11-466J24.1, PTPN18, RP11-12N13.1, PGK1P2, MRLN, VSX2, KCNK2, OR8B2, TLE1P1, RP11-227D13.2, ZNF385C, UBQLN3, CEP57L1, MRPL20P1, TRAV23DV6, CT45A11P, EIF4A1P8, RPSAP74, MTND1P36, FCF1P9, RP4-725G10.3, TYRL, CTD-2230M5.3,
APOBEC3C, DUSP16, RP11-393K19.1, PSAPL1, CARTPT, CUZD1, RP11-471G13.2, AMHR2, RP6-204F4.2, RPL23AP51, GSTM5P1, USP12PX, RP5-1024G6.9, CICP5, TACR2, RP11-204M4.1, OSTCP1, SDAD1P2, DNAJC5B, RP11-844P9.2, NIM1K, KRT18P4, RP11-497H16.5, RP5-947P14.2, RP11-311P8.2,
MSANTD2, SLC4A1, OR10AD1, MTND2P6, RP11-844G16.1, CACNA1C, SCN2B, KDM3A, FDPSP1, OR52Z1, MTCO1P25, NSG2, RP11-467L19.8, RP11-568J23.1, MAPK8, RP11-342F21.1, HNRNPA1P27, GOLGA6L3P, RP11-109N23.1, GJD4, PTPN13, CCDC116, WDR37, RP11-16F15.4, CLK3,
ZMAT1, SLITRK5, TTC23, TTN, DDX59, NEB, AC005077.8, RPS20P33, VSTM5, SETP21, CSNK1G3, HMGN1P30, SLC22A6, AC008155.2, HMGB1P27, RP11-546M4.1, NODAL, RP11-84A14.6, FAM30B, OR5T1, RP11-177B4.1, CLIC4P1, ZNF549, RAX, TRGC2,
KLHL2, PLEKHA4, CA3, KIF5B, AC004987.10, HNRNPA1P68, RP11-577N1.2, TBC1D3P3, RP11-81M19.1, RP11-357K9.2, ARL2BPP2, FBXL2, OR4C50P, CASS4, IGKV2-10, ZP4, ZYG11A, CT45A2, ABR, RPL23AP34, RP11-347J14.4, AC017078.1, POPDC3, ST13P18, MRPS36P1,
RP11-673D15.8, CTD-2049O17.1, TRAV13-1, RP11-805L22.2, SUMO4, ACTL9, THRAP3, DUSP28, PALB2, FAM8A2P, ZNF624, RPL23AP32, TSPO2, MRPS31P5, SOBP, ZNF835, CTC-563A5.4, PIP5K1P1, FDPSP8, MLLT3, ZSCAN12, RIMKLBP1, ZPR1P1, ZNF532, RFT1
